GO term: T-tubule
Species: Xenopus tropicalis
Database: Gene Ontology annotations
Description: Invagination of the plasma membrane of a muscle cell that extends inward from the cell surface around each myofibril. The ends of T-tubules make contact with the sarcoplasmic reticulum membrane.
Identifier: GO:0030315
Synonyms: transverse tubule
Parent terms: is a cellular anatomical structure; part of sarcolemma
Child terms with annotated genes: L-type voltage-gated calcium channel complex (3)
Aspect: cellular component
Evidence codes: IBA biological aspect of ancestor; IEA electronic annotation; ISS sequence or structural similarity

Genes annotated directly (2):
- dysf (dysferlin): located in, IEA | is active in, IBA
- rtn2 (reticulon 2): located in, IEA; ISS

Genes annotated directly: located in, IEA (8):
- ank2 (ankyrin 2, neuronal)
- ank3 (ankyrin 3, node of Ranvier (ankyrin G))
- cacna1c (calcium channel, voltage-dependent, L type, alpha 1C subunit)
- fxyd1 (FXYD domain containing ion transport regulator 1)
- kcnj2 (potassium inwardly rectifying channel subfamily J member 2)
- scn5a (sodium channel, voltage gated, type V alpha subunit)
- stac3 (SH3 and cysteine rich domain 3)
- stbd1 (starch binding domain 1)

Further genes annotated to more specific terms (3):
cacna2d1, cacng6, cacng1
